Organism: Homo sapiens
Source: DisGeNET, all sources
Class: Neoplastic Process

Score below 0.1, mostly text-mined (8):
PDXP, STS, CDKN2A, MKI67, PYCARD, MIB1, LINC01191, H3P10

Disease: Vaginal intraepithelial neoplasia
UMLS: C0346208
